Organism: Mus musculus
Source: Enrichr library Allen Brain Atlas
Set type: genes expressed above or below the brain average in a brain structure
Resource: http://www.brain-map.org/

Up-regulated or higher (301):
Abhd12b, Abhd13, Acsl3, Actl9, Adamts13, Adamts15, Adamts19, Adarb1, Adarb2, Adgra1, Adgrf1, Adgrf5, Agfg1, Akap13, Alk, Amotl1, Amtn, Anapc7, Ankrd34c, Arsj, Asb10, Avpi1, Axin2, B4galt5, Bace2,
Bok, C16ORF96, C1ORF189, C1ql2, C5ORF51, C9ORF117, C9ORF142, Cachd1, Cacna1c, Cacna1g, Cacnb2, Cacng5, Camk2d, Cbln2, Cbln4, Ccdc136, Ccdc85a, Cd44, Cdhr4, Cdkl1, Cemip2, Ces5a, Chml, Chrna3, Chrna4,
Chrnb2, Chst10, Chst2, Clmn, Clvs2, Cnksr3, Col15a1, Creg1, Crlf1, Ctif, Ctnnb1, Ctnnd1, Ctrc, Cxcl5, Cyp46a1, Cyp7b1, Dcakd, Ddah1, Ddx20, Cit, Dhx33, Dhx35, Dipk1c, Dmrta1, Dpy19l2,
Drd3, Dsp, Elmo1, Eml1, Eml3, Hlf, Epha1, Epha2, Epha7, Epha8, Ero1b, Esyt2, F2r, Fabp1, Fam110b, Fam20c, Fgf16, Fryl, Fzd5, Gabbr2, Gabra4, Gabrd, Galnt17, Gbx2, Rgs16,
Gdf11, Gdpd5, Gjc1, Gng3, Gpr12, Gpr151, Gpr153, Gpr4, Grid2ip, Grm1, Gss, Gtf2ird1, Gtsf1, Hes3, Hexd, Hrh3, Htr4, Ift57, Ikzf4, Il15ra, Il9r, Inpp4b, Inpp5a, Insl6, Irag1,
Kcna4, Kcnc2, Kcnj12, Kcnj9, Kitl, Klk10, Kntc1, Kremen2, Krt71, L1cam, Lct, Lef1, Lefty2, LHFP, Lhfpl2, Lhfpl3, Lrrc3b, Lrrtm1, Lrrtm4, Lrtm2, Lss, Lypd6, Lypd6b, Maob, Mical2,
Mrpl51, Mrps28, Myo1b, Necab3, Necap2, Nek6, Nhlh2, Nin, Npr1, Npr2, Nr3c1, Nrip3, Nt5dc3, Ntng1, Nudt13, Nup37, Nxt2, Ociad2, Odad2, Opn3, Oprm1, Or4c3, Or52b4, Osbpl3, Osbpl5,
Oxnad1, Pabir2, Pakap, Pcdha5, Pdp1, Phactr4, Pkdrej, Pkib, Pkp2, Plcb4, Plekhg1, Plin1, Plk5, Pou5f2, Ppie, Ppil6, Ppp1r27, Ppp2r5d, Prc1, Prdm6, Prkcd, Prkch, Prkcq, Prkg2, Prox1,
Pstpip1, Ptger3, Ptpn3, Ptpn4, Ptpn7, Ptprj, Rab37, Rab4a, Ramp3, Ranbp6, Rasl10a, Rasl11a, Reep2, Rev1, Rgs8, Rhobtb3, Rims2, Rims3, Rnf220, Rora, S100a4, Samd5, Scube2, Sdk2, Sec24d,
Secisbp2l, Senp1, Septin10, Serpinb6a, Sh3d19, Shank3, Shc3, Shisa6, Shisa9, Shisal1, Sipa1l3, Slc11a1, Slc23a2, Slc25a37, Slc29a1, Slc7a13, SLCO1B3, Slitrk3, Slitrk6, Snx29, Snx31, Socs6, Sorbs1, Spdef, Spock3,
Sptlc2, Srgap1, St3gal4, Stag3, Stx5a, Stxbp6, Surf6, Syt7, Syt9, Taf1, Tafa4, Tanc1, Tbck, Tcf7l2, Tdo2, Tdp1, Tecta, Th, Tiam1, Timp3, Tlcd4, Tln2, Tmem150a, Tmem163, Tmprss3,
Tnc, Tnfrsf25, Tnnt1, Trip13, Trit1, Tsga13, Tspan14, Ttc19, Unc5c, Vangl1, Vav3, Vps13c, Vwa3b, Wfdc5, Wnk2, Wnt4, Xylt2, Ybey, Zap70, Zcchc7, Zdhhc22, Zfp423, Zfp804a, Zic1, Zmat4,
ZNF384

Down-regulated or lower (300):
Cebpe, Fosl2, Mmp9, Cdkn2b, Nmb, Gng11, Atp6v0a4, Atp2b4, Ibsp, Mapre1, Nipbl, Jaml, Fscn2, Sytl5, Stn1, Srgap3, Mgp, Pdgfd, Cyb5r1, Slc26a8, Aurkc, Mlc1, Srbd1, Plcb3, Ssbp2,
Zfp618, Thtpa, Pdia3, C20ORF195, Hsd17b11, Kifc1, C1ORF115, Slc6a1, Ocm, Gad2, Abhd2, Xirp1, Ccdc154, Atg2a, Mcoln3, Sh2b2, Myorg, Cxcl16, Ampd1, Chek1, Dact2, Arpc2, Zdhhc19, Cckbr, Ccl22,
Ido1, Kcne2, Lmo2, Tlr8, Capza3, Rassf7, Ccdc80, Zdhhc13, Scg3, Etnk2, Dpf2, Hcn1, Pnmt, Gjd4, Dnajb12, ZNF274, Npffr2, Cd4, Pgr, Ccn4, Crh, Rpap1, Mrps23, Creb3l3, Trarg1,
St8sia4, Fbxo46, Acads, F8, Gpr45, Fhl5, Parm1, Mapk12, Stx19, Lrrc8a, Zcwpw2, Fam124b, S100a10, Rbp4, Rpp21, Pcsk9, Pdk4, Naalad2, Etv6, Usp25, Foxb1, Fgfrl1, Pcsk1, Dnase2a, Zg16,
Dpp3, Cd80, Slc35b2, Cenpq, Gfus, Zmynd10, Hlcs, Agtr1a, Cblc, Apoc2, Cyp20a1, Slc6a6, Plscr4, Adcy3, Fstl1, Hmox1, Trappc2l, Sla, Tgfb1i1, Gadd45b, Prkci, Pfdn1, Entpd6, Aldh1l2, Rgs1,
Csk, Clip4, Pycr3, Art3, Ctf1, Ehd2, Terf1, KIAA0895, Rapgef4, Mospd1, Erap1, Myo10, LOC81691, Ehd4, Gab2, Uso1, Trmt9b, Ctss, Htra1, Traf3ip3, Arhgef12, TAS2R7, Abhd11, Golga4, Hspb8,
Galk1, Gpx5, Mcrip2, Slc35h1, Tmem125, Dennd3, Vangl2, Gnpda2, Gspt2, Os9, Ccn2, Btn1a1, Etaa1, Fasl, Sfrp1, Cep68, Scpep1, Ccrl2, Hoxd8, Sh2d1a, Spag1, Nuak1, Sgcd, Exosc6, Col6a1,
Aox1, Prss22, Yap1, Zfp24, Rragb, Cdk5, Clu, Lair1, Btk, Ift74, Cmtm4, Nudt16, Zfp654, Fam76b, Msrb2, Gmfb, Lias, Slc19a2, Adgra3, Crhbp, Rhoq, Pafah2, Dner, Arhgap26, Stk40,
Slc16a4, Nfil3, Bcr, Fbn2, Pax9, Col18a1, Ints7, Crtap, Rhebl1, Ccdc83, Lifr, Adamtsl5, Snrnp27, Rax, Impa2, Epx, Kcnv2, Dlx2, Mif, Hspa14, Samd4, Boll, Pla2g4b, Slc32a1, Itga10,
Gen1, Tnfrsf12a, Meis2, Tmem218, Ccdc25, Cyp24a1, Birc5, Radil, Rcan1, Bmper, Emilin2, LGALS9B, Cnr1, Fgf6, Rc3h1, Kcnip1, Kcnc4, Bloc1s1, Igsf3, Msgn1, Nucb1, Tnpo1, Bend3, Tat, Pfkfb3,
C1galt1, Ano9, Ccl19, Ddit4l, Sync, Pkig, Gad1, Tap2, Hpcal1, Mmp11, Hpgds, Tex22, Gpt, Pip, Pid1, Syt12, Dhh, Sema3a, Rasgef1c, Slc26a6, Pctp, Znrf2, Gpr6, Col7a1, Cfap68,
Kcnk13, Ccl2, ADH1C, Art4, Slc7a1, Rtl5, Htr3b, Tyms, Pgd, Tbx3, Cmtm3, Cplx4, Ugp2, Bid, Chst4, Ntsr1, Sdf2l1, Gne, Pdgfb, Gpr87, Ptch1, Rubcnl, Ubl4a, Hesx1, Stat5b

Set: intermediate tier of thalamus
